IKZF5
Homo sapiens, Enrichr library BioPlex 2017

Set type: proteins that physically interact with the named protein or belong to its complex
Resource: http://bioplex.hms.harvard.edu/

Genes (50):
CCNB1 RPL36AL UTP11 MIB2 MRPL30 ARHGAP19 TCF7L2 TADA3 ZNF518B MBIP SGF29 POLR1E ELF2 AHDC1 LIN54 MCM10 ZC3H3 GGPS1 PDLIM7 KAT2A IKZF3 TRIM27 FBXO11 THAP11 ODF2
CDK1 CEP44 KIAA0753 IKZF1 CKS1B KAT14 ZZZ3 CHD8 CKS2 UBE2O IKZF2 MIS18BP1 CCDC77 DNAH14 LRIF1 YEATS2 NOL6 TIGD5 KAT2B TADA2A IKZF4 WIZ PEX14 RBM27 SLTM
